PMC7018718-41598 2020 59340 MOESM1 ESM.xlsx-Decreased-MCF10A-M231-MCF7-overlap-down
Homo sapiens, Enrichr library Rummagene signatures

Study: PMC7018718
Set type: gene sets mined from supplementary tables of open-access papers
Resource: https://rummagene.com/

Labelled down (88):
- PAK1IP1 (PAK1 interacting protein 1)
- SETD6 (SET domain containing 6, protein lysine methyltransferase)
- TNFRSF12A (TNF receptor superfamily member 12A)
- ZNF239 (zinc finger protein 239)
- TRIM35 (tripartite motif containing 35)
- IRF2BP2 (interferon regulatory factor 2 binding protein 2)
- BCL3 (BCL3 transcription coactivator)
- TIFA (TRAF interacting protein with forkhead associated domain)
- CHD1 (chromodomain helicase DNA binding protein 1)
- URB2 (URB2 ribosome biogenesis homolog)
- CDCA7 (cell division cycle associated 7)
- PPRC1 (PPARG related coactivator 1)
- JUN (Jun proto-oncogene, AP-1 transcription factor subunit)
- EXOSC4 (exosome component 4)
- SERTAD4 (SERTA domain containing 4)
- HIVEP1 (HIVEP zinc finger 1)
- EGR1 (early growth response 1)
- BOLA2B (bolA family member 2B)
- TIGD5 (tigger transposable element derived 5)
- HES1 (hes family bHLH transcription factor 1)
- MTSS1 (MTSS I-BAR domain containing 1)
- MGA (MAX dimerization protein MGA)
- PRR3 (proline rich 3)
- TOP1 (DNA topoisomerase I)
- MYB (MYB proto-oncogene, transcription factor)
- SINHCAF (SIN3-HDAC complex associated factor)
- SPRED1 (sprouty related EVH1 domain containing 1)
- DDR1 (discoidin domain receptor tyrosine kinase 1)
- TRIB1 (tribbles pseudokinase 1)
- IL4R (interleukin 4 receptor)
- HK2 (hexokinase 2)
- ARHGEF10L (Rho guanine nucleotide exchange factor 10 like)
- PPAN (peter pan homolog)
- TOE1 (target of EGR1, exonuclease)
- TTLL11 (tubulin tyrosine ligase like 11)
- RCL1 (RNA terminal phosphate cyclase like 1)
- POLR3E (RNA polymerase III subunit E)
- CDC42EP2 (CDC42 effector protein 2)
- SLC20A1 (solute carrier family 20 member 1)
- PITPNC1 (phosphatidylinositol transfer protein cytoplasmic 1)
- L3MBTL3 (L3MBTL histone methyl-lysine binding protein 3)
- KLF13 (KLF transcription factor 13)
- MARS2 (methionyl-tRNA synthetase 2, mitochondrial)
- PHLDA1 (pleckstrin homology like domain family A member 1)
- PGP (phosphoglycolate phosphatase)
- ENC1 (ectodermal-neural cortex 1)
- ATP2B1 (ATPase plasma membrane Ca2+ transporting 1)
- ECE2 (endothelin converting enzyme 2)
- ING5 (inhibitor of growth family member 5)
- PER2 (period circadian regulator 2)
- TMEM201 (transmembrane protein 201)
- MIDN (midnolin)
- ALG3 (ALG3 alpha-1,3- mannosyltransferase)
- TADA2A (transcriptional adaptor 2A)
- FAM89A (family with sequence similarity 89 member A)
- SPRED2 (sprouty related EVH1 domain containing 2)
- BHLHE40 (basic helix-loop-helix family member e40)
- NXT1 (nuclear transport factor 2 like export factor 1)
- SPRY4 (sprouty RTK signaling antagonist 4)
- DUSP4 (dual specificity phosphatase 4)
- NUDCD1 (NudC domain containing 1)
- GRPR (gastrin releasing peptide receptor)
- FJX1 (four-jointed box kinase 1)
- ARHGEF2 (Rho/Rac guanine nucleotide exchange factor 2)
- P2RY2 (purinergic receptor P2Y2)
- PUS1 (pseudouridine synthase 1)
- BOLA2 (bolA family member 2)
- PRMT6 (protein arginine methyltransferase 6)
- TEAD4 (TEA domain transcription factor 4)
- CCNE1 (cyclin E1)
- NOC3L (NOC3 like DNA replication regulator)
- BEND3 (BEN domain containing 3)
- LFNG (LFNG O-fucosylpeptide 3-beta-N-acetylglucosaminyltransferase)
- AMD1 (adenosylmethionine decarboxylase 1)
- DUSP5 (dual specificity phosphatase 5)
- NOP2 (NOP2 nucleolar protein)
- PMEPA1 (prostate transmembrane protein, androgen induced 1)
- ID1 (inhibitor of DNA binding 1)
- SMAD7 (SMAD family member 7)
- ETV5 (ETS variant transcription factor 5)
- RRS1 (regulator of ribosome synthesis 1)
- CDC25A (cell division cycle 25A)
- PPAN-P2RY11 (PPAN-P2RY11 readthrough)
- TIAM1 (TIAM Rac1 associated GEF 1)
- ASB7 (ankyrin repeat and SOCS box containing 7)
- RGS3 (regulator of G protein signaling 3)
- DHODH (dihydroorotate dehydrogenase (quinone))
- JUNB (JunB proto-oncogene, AP-1 transcription factor subunit)
